# pyridoxal phosphate transport

Organism: Saccharomyces cerevisiae S288C
Source: Gene Ontology annotations
Aspect: biological process
Evidence codes: IMP mutant phenotype

The directed movement of pyridoxal phosphate into, out of or within a cell, or between cells, by means of some agent such as a transporter or pore; pyridoxal phosphate is pyridoxal phosphorylated at the hydroxymethyl group of C-5, and is the active form of vitamin B6.

Genes annotated directly (1):
- MTM1 (Mtm1p): involved in, IMP PMID:25637770

Identifier: GO:0031921
Parent terms: is a organophosphate ester transport; is a organic hydroxy compound transport; is a vitamin B6 transport
